Relations of Homo sapiens MBTD1 in MSigDB transcription factor motif sets, through Pathway Commons

MBTD1 has its expression controlled by LEF1.